Organism: Homo sapiens
Source: miEAA, miRTarBase mature

microRNAs (3):
- hsa-miR-31-5p
- hsa-miR-378a-5p
- hsa-miR-615-3p

microRNA set: AKAP8L
